# embryonic heart tube left/right pattern formation

Organism: Sus scrofa
Source: Gene Ontology annotations
Aspect: biological process
Evidence codes: IEA electronic annotation

The pattern specification process that results in the subdivision of the left/right axis of the embryonic heart tube in space to define an area or volume in which specific patterns of cell differentiation will take place.

Genes annotated directly (1):
- PITX2 (paired like homeodomain 2): involved in, IEA

Identifier: GO:0060971
Parent terms: is a left/right pattern formation; part of embryonic heart tube development
